familial febrile seizures 4
Xenopus laevis, Alliance of Genome Resources disease annotations

A familial febrile seizures that has material basis in heterozygous mutation the ADGRV1 gene on chromosome 5q14.3.

Identifier: DOID:0111305
Synonyms: familial febrile convulsions 4; FEB4
Parent terms: is a familial febrile seizures
Evidence codes: IEA electronic annotation

Associated genes (1):
- adgrv1.L (adhesion G protein-coupled receptor V1 L homeolog): implicated via orthology, IEA based on ADGRV1 (Hsa)
